TG(18:3(9Z,12Z,15Z)/18:3(9Z,12Z,15Z)/o-18:0)
Homo sapiens, Harmonizome dataset HMDB Metabolites of Enzymes

Link: http://www.hmdb.ca/metabolites/HMDB55315
Set type: metabolite
Association: protein-metabolite associations by manual literature curation
Measurement: association by literature curation

Genes (34):
- APOA1 (apolipoprotein A1)
- APOA4 (apolipoprotein A4)
- APOA5 (apolipoprotein A5)
- APOB (apolipoprotein B)
- APOC3 (apolipoprotein C3)
- APOE (apolipoprotein E)
- CD36 (CD36 molecule (CD36 blood group))
- CEL (carboxyl ester lipase)
- CES1 (carboxylesterase 1)
- CETP (cholesteryl ester transfer protein)
- CPT1A (carnitine palmitoyltransferase 1A)
- CPT1B (carnitine palmitoyltransferase 1B)
- CPT2 (carnitine palmitoyltransferase 2)
- DGAT1 (diacylglycerol O-acyltransferase 1)
- DGAT2 (diacylglycerol O-acyltransferase 2)
- LIPA (lipase A, lysosomal acid type)
- LIPC (lipase C, hepatic type)
- LIPE (lipase E, hormone sensitive type)
- LIPF (lipase F, gastric type)
- LIPG (lipase G, endothelial type)
- LPL (lipoprotein lipase)
- MGLL (monoglyceride lipase)
- MOGAT1 (monoacylglycerol O-acyltransferase 1)
- MOGAT2 (monoacylglycerol O-acyltransferase 2)
- MOGAT3 (monoacylglycerol O-acyltransferase 3)
- MTTP (microsomal triglyceride transfer protein)
- P4HB (prolyl 4-hydroxylase subunit beta)
- PLB1 (phospholipase B1)
- PNLIP (pancreatic lipase)
- PNLIPRP1 (pancreatic lipase related protein 1)
- PNLIPRP2 (pancreatic lipase related protein 2 (gene/pseudogene))
- PNPLA3 (patatin like domain 3, 1-acylglycerol-3-phosphate O-acyltransferase)
- PNPLA4 (patatin like domain 4, phospholipase and triacylglycerol lipase)
- SLC27A1 (solute carrier family 27 member 1)
